GO term: estrogen receptor signaling pathway
Species: Macaca mulatta
Database: Gene Ontology annotations
Description: A nuclear receptor-mediated signaling pathway initiated by an estrogen binding to an intracellular receptor of the nuclear receptor protein family, and ending with regulation of a downstream cellular process, e.g. transcription.
Identifier: GO:0030520
Synonyms: intracellular estrogen receptor signaling pathway; nuclear receptor-mediated estrogen signaling pathway
Parent terms: is a nuclear receptor-mediated steroid hormone signaling pathway
Aspect: biological process
Evidence codes: IBA biological aspect of ancestor; IEA electronic annotation

Genes annotated directly (4):
- SAFB (scaffold attachment factor B): involved in, IBA
- GPER1 (G protein-coupled estrogen receptor 1): involved in, IBA
- ESR2 (estrogen receptor 2): involved in, IEA; IBA
- ESR1 (estrogen receptor 1): involved in, IEA; IBA

Genes annotated directly: involved in, IEA (9):
- POU4F2 (POU class 4 homeobox 2)
- PPARGC1B (PPARG coactivator 1 beta)
- NCOA1 (nuclear receptor coactivator 1)
- AR (androgen receptor)
- DDX5 (DEAD-box helicase 5)
- PADI2 (peptidyl arginine deiminase 2)
- TRIP4 (thyroid hormone receptor interactor 4)
- CCDC62 (coiled-coil domain containing 62)
- DDX17 (DEAD-box helicase 17)
